Currarino syndrome
Rattus norvegicus, Alliance of Genome Resources disease annotations

A syndrome characterized by anorectal malformations, a presacral mass, and partial sacral agenesis with intact first sacral vertebra that has material basis in heterozygous mutation in HLXB9 on chromosome 7q36.3.

Identifier: DOID:0111546
Synonyms: Currarino triad
Parent terms: is a autosomal dominant disease; is a syndrome; is a syringomyelia; is a Digestive System Abnormalities
Evidence codes: IEA electronic annotation

Associated genes (1):
- Mnx1 (motor neuron and pancreas homeobox 1): implicated via orthology, IEA based on MNX1 (Hsa)
